# myosin II binding

Organism: Mus musculus
Source: Gene Ontology annotations
Aspect: molecular function
Evidence codes: IBA biological aspect of ancestor; IDA direct assay; IEA electronic annotation; ISO sequence orthology

Binding to a class II myosin, any member of the class of 'conventional' double-headed myosins that includes muscle myosin.

Genes annotated directly (5):
- Gcsam (germinal center associated, signaling and motility): enables, IEA; ISO
- Gsn (gelsolin): enables, IEA; ISO
- Nherf1 (NHERF family PDZ scaffold protein 1): enables, ISO
- Shroom1 (shroom family member 1): enables, IDA PMID:16684770
- Shroom4 (shroom family member 4): enables, IDA PMID:17009331

Genes annotated directly: enables, IBA (4):
- Stxbp5l (syntaxin binding protein 5-like)
- Llgl1 (LLGL1 scribble cell polarity complex component)
- Stxbp5 (syntaxin binding protein 5 (tomosyn))
- Llgl2 (LLGL2 scribble cell polarity complex component)

Further genes annotated to more specific terms (1):
Limch1

Identifier: GO:0045159
Parent terms: is a myosin binding
Child terms with annotated genes: myosin II heavy chain binding (1)
